Pyloric Stenosis
Homo sapiens, Harmonizome dataset DisGeNET Gene-Disease Associations

Link: https://www.disgenet.org/browser/0/1/0/C0700639
Set type: disease
Association: gene-disease associations curated from genetic association studies
Measurement: genetic association by data aggregation from genome-wide association and other genetic association studies

Genes (22):
UGT1A1, EML4, SLMAP, FOXF1, PCSK7, CAVIN1, MBNL1, APOA1, AR, MLN, NKX2-5, GAPDH, SIK3, TGFA, NOS1, MTA3, BARX1, CREBRF, BNIP1, RET, LDLR, TRPC6
